cell cycle progression in G1 phase: arrested
Saccharomyces cerevisiae S288C, Saccharomyces Genome Database phenotype annotations

Progression of cells through the G1 or first gap phase of the mitotic cell cycle, the interval between the completion of mitosis and the beginning of DNA synthesis.

Child terms with annotated genes: cell cycle progression in G1 phase: arrested (Calcofluor White) (3); cell cycle progression in G1 phase: arrested (glucitol) (2); cell cycle progression in G1 phase: arrested (DH334) (1); cell cycle progression in G1 phase: arrested (arsenite(3-)) (1)

Genes whose perturbation gives this phenotype (67):
- ALA1 (alanine--tRNA ligase): conditional, classical genetics, elevated temperature (37°C), >80% of cells arrest as unbudded cells with a single nucleus PMID:24185994
- ASA1 (Asa1p): conditional, classical genetics, elevated temperature (37°C) PMID:21552543
- BUD21 (Bud21p): repressible, classical genetics PMID:15356263
- CDC28 (cyclin-dependent serine/threonine-protein kinase CDC28): dominant negative, classical genetics, overexpression results in G1 arrest, but continued ability to grow asymmetrically PMID:3288995; dominant negative, classical genetics PMID:3288995; conditional, classical genetics, elevated temperature (37°C), 96% of cells unbudded and 95% viable after 2 hours, 45 min. PMID:10704371
- CDC33 (translation initiation factor eIF4E): conditional, classical genetics, elevated temperature (37°C) PMID:10229668
- CDC34 (SCF E2 ubiquitin-protein ligase catalytic subunit CDC34): conditional, classical genetics, elevated temperature (37°C) PMID:17028344
- CDC42 (Rho family GTPase CDC42): activation, homozygous diploid, elevated temperature (36°C), exhibit first cycle arrest as large unbudded cells, that begin nuclear cycles PMID:2195038
- CDC43 (protein geranylgeranyltransferase type I subunit CDC43): conditional, homozygous diploid, elevated temperature (36°C), exhibit first cycle arrest as large unbudded cells, that begin nuclear cycles PMID:2195038
- CDC53 (cullin CDC53): conditional, classical genetics, elevated temperature (36°C), arrests with a single nucleus, multiple elongated buds, SPBs that fail to separate and a G1 DNA cont PMID:8943317; conditional, classical genetics, elevated temperature (37°C) PMID:17028344
- CDC6 (AAA family ATPase CDC6): null, classical genetics, initially accumulate with a 1C DNA content as they are unable to initiate DNA synthesis; cells remai PMID:9892652; repressible, classical genetics, initially accumulate with a 1C DNA content as cells are unable to initiate DNA synthesis; at 3 hours PMID:9892652
- CDC60 (leucine--tRNA ligase CDC60): conditional, classical genetics, elevated temperature (37°C), >80% of cells arrest as unbudded cells with a single nucleus; 1C DNA content PMID:24185994
- CDC65 (tRNA-Gln): conditional, classical genetics, elevated temperature (36°C), 80-90 percent arrest as unbudded cells; relative DNA content between 0.7 and 0.8 PMID:2407608
- CKS1 (cyclin-dependent protein kinase regulatory subunit CKS1): repressible, classical genetics, phenotype observed in null mutant cells shortly after loss of a plasmid carrying wild-type CKS1 PMID:2664468; conditional, classical genetics, elevated temperature (38.5°C) | alpha-factor block release, synchronized cells arrest at 38.5 deg C in G1 phase as large unbudded cells with unreplicated DNA PMID:8491379
- CYR1 (adenylate cyclase): null, classical genetics, absence of cAMP PMID:6305691
- DIP2 (snoRNA-binding rRNA-processing protein DIP2): repressible, classical genetics PMID:15356263
- GPA1 (guanine nucleotide-binding protein subunit alpha): conditional, classical genetics, elevated temperature (36°C), arrest as large unbudded cells or shmoo shaped cells PMID:3136318; repressible, classical genetics PMID:3113739
- HHO1 (histone H1): null, classical genetics, hho1-Δ strain accumulates cells in G0-G1 phases of cell cycle PMID:30025887
- IPI3 (chromatin-binding/pre-rRNA-processing protein IPI3): repressible, classical genetics, elevated temperature (37°C) | alpha-factor block release, arrest in G1 as unbudded cells with a 1C DNA content PMID:22421151
- KOG1 (ubiquitin-binding TORC1 subunit KOG1): conditional, classical genetics, elevated temperature (37°C) PMID:21552543
- MCM1 (transcription factor MCM1): overexpression, classical genetics, unbudded arrest after 2 hr of GAL induction PMID:7762298
- NAN1 (Nan1p): repressible, classical genetics PMID:15356263
- NMT1 (glycylpeptide N-tetradecanoyltransferase NMT1): conditional, classical genetics, elevated temperature (37°C), arrest as large unbudded cells that continue to shmoo PMID:1936988
- NOP14 (snoRNA-binding rRNA-processing protein NOP14): repressible, classical genetics PMID:15356263
- PAB1 (polyadenylate-binding protein): conditional, classical genetics, elevated temperature (37°C), arrest as unbudded cells after 1-2 generations PMID:2673535
- PCC1 (chromatin DNA-binding EKC/KEOPS complex subunit PCC1): conditional, classical genetics, elevated temperature (37°C), increased fraction of unbudded cells with one nucleus; one of two cell cycle defects exhibited by th PMID:16874308
- POL1 (DNA-directed DNA polymerase alpha catalytic subunit POL1): conditional, classical genetics, elevated temperature (37°C), G1 phase arrest with unreplicated DNA in synchronized cells incubated at the restrictive temperature PMID:34556529
- PRT1 (translation initiation factor eIF3 core subunit b): conditional, classical genetics, elevated temperature (37°C), >80% of cells arrest as unbudded cells with a single nucleus; 1C DNA content PMID:24185994
- PTC1 (type 2C protein phosphatase PTC1): null, classical genetics, elevated temperature (38°C), increase in the population of multibudded cells with 3C, 4C, and 5C DNA content indicative of a daug PMID:37042757
- PWP2 (snoRNA-binding rRNA-processing protein PWP2): repressible, classical genetics PMID:15356263
- RAS2 (Ras family GTPase RAS2): null, classical genetics, nutrient limitation, tighter G1 arrest PMID:17710147
- RIO1 (protein kinase RIO1): reduction of function, classical genetics, accumulate as large cells in chains or clusters that are separable by sonication (also see metaphase PMID:11972772; repressible, classical genetics, accumulate as large cells in chains or clusters that are separable by sonication (also see metaphase PMID:11972772
- RIX1 (Rix1p): conditional, classical genetics, elevated temperature (37°C), arrest as unbudded cells with 1C DNA content PMID:15107621
- RPC53 (DNA-directed RNA polymerase III subunit C53): conditional, classical genetics, elevated temperature (37°C) PMID:1406624
- RPG1 (translation initiation factor eIF3 core subunit a): conditional, classical genetics, elevated temperature (37°C), arrest as unbudded cells with 1N DNA content, indicative of a first cycle G1 arrest PMID:9506897
- RPL3 (60S ribosomal protein uL3 RPL3): repressible, classical genetics PMID:17569673
- RSC3 (Rsc3p): repressible, classical genetics PMID:17542652
- RSC58 (Rsc58p): repressible, classical genetics, irreversible lethality associated with the arrest PMID:17542652
- RSC8 (Rsc8p): repressible, classical genetics, irreversible lethality associated with the arrest PMID:17542652
- RVB2 (RuvB family ATP-dependent DNA helicase reptin): conditional, classical genetics, elevated temperature (37°C) PMID:10787406
- SAS10 (rRNA-processing protein SAS10): repressible, classical genetics PMID:15356263
- SCH9 (serine/threonine protein kinase SCH9): null, classical genetics, nutrient limitation, more efficient PMID:17710147
- SDA1 (Sda1p): conditional, classical genetics, elevated temperature (37°C), 83% arrest as unbudded cells with a single nucleus; 17% as large-budded cells with two segregated nu PMID:10704371; repressible, classical genetics, unbudded cells increase from 30% to 76% within 40 hours PMID:10704371
- SGT1 (co-chaperone SGT1): conditional, classical genetics, elevated temperature (37°C), arrest with single DNA mass and unbudded or small budded morphology (prior to alpha factor arrest po PMID:10445024
- SKP1 (SCF ubiquitin ligase subunit SKP1): conditional, homozygous diploid, elevated temperature (37°C) PMID:8706132; conditional, classical genetics, elevated temperature (37°C) PMID:8706131; conditional, classical genetics, elevated temperature (37°C), cells began arrest in G2 phase at permissive temperature but ~50% of cells exit mitosis and arrest a PMID:8706131
- SPT16 (chromatin-remodeling protein SPT16): conditional, classical genetics, elevated temperature (36°C), 80-90 percent arrest as unbudded cells; relative DNA content between 0.7 and 0.8 PMID:2407608; repressible, classical genetics, alpha-factor block release, persistant G1 arrest after depletion of Spt16p in synchronized cells PMID:32878900
- STE12 (homeodomain family transcription factor STE12): overexpression, classical genetics, upon shift to galactose, percentage of unbudded cells increases to 70-80%, but does not reach 100% a PMID:2193847
- STE4 (G protein subunit beta): overexpression, classical genetics, arrest in G1, forming shmoo-like projections, similar to pheromone treated cells; no effect in Mata/ PMID:2105453
- TAF1 (histone acetyltransferase): conditional, classical genetics, elevated temperature (37°C), arrest as large, unbudded cells, with a 1N DNA content PMID:8774886
- TAF10 (Taf10p): conditional, classical genetics, elevated temperature (37°C) PMID:11940675
- TAP42 (Tap42p): conditional, classical genetics, elevated temperature (37°C), arrested growth with 73% unbudded cells compared to 29% unbudded cells in the wt control PMID:8756348; conditional, classical genetics, elevated temperature (37°C), 70-80% arrest as unbudded cells within one cell cycle after shifting cells PMID:12820961
- TEL2 (Tel2p): conditional, classical genetics, elevated temperature (37°C) PMID:21552543
- TIF6 (translation initiation factor 6): repressible, classical genetics PMID:10206977
- TTI1 (Tti1p): conditional, classical genetics, elevated temperature (37°C) PMID:21552543
- TTI2 (Tti2p): conditional, classical genetics, elevated temperature (37°C) PMID:21552543
- UTP10 (snoRNA-binding rRNA-processing protein UTP10): repressible, classical genetics PMID:15356263
- UTP11 (rRNA-processing protein UTP11): repressible, classical genetics PMID:15356263
- UTP13 (U3 snoRNA-associated protein UTP13): repressible, classical genetics PMID:15356263
- UTP14 (Utp14p): repressible, classical genetics PMID:15356263
- UTP15 (snoRNA-binding rRNA-processing protein UTP15): repressible, classical genetics PMID:15356263
- UTP4 (small subunit rRNA maturation protein UTP4): repressible, classical genetics PMID:15356263
- UTP5 (Utp5p): repressible, classical genetics PMID:15356263
- UTP6 (snoRNA-binding rRNA-processing protein UTP6): repressible, classical genetics PMID:15356263
- UTP7 (Utp7p): repressible, classical genetics PMID:15356263
- UTP8 (Utp8p): repressible, classical genetics PMID:15356263
- UTP9 (Utp9p): repressible, classical genetics PMID:15356263
- WHI3 (mRNA-binding protein WHI3): overexpression, classical genetics, YEP raffinose galactose, arrest as unbudded cells with a single nucleus and a 1N DNA content PMID:11290704
- WHI4 (Whi4p): overexpression, classical genetics PMID:16455487

Further genes annotated to more specific terms (4):
- CLN3 (cyclin CLN3)
- HOG1 (mitogen-activated protein kinase HOG1)
- SRL3 (DNA-binding protein SRL3)
- WHI5 (transcriptional repressor WHI5)
